Relations of Homo sapiens RGS1 in MSigDB transcription factor motif sets, through Pathway Commons

RGS1 has its expression controlled by CBFA2T2; CBFA2T3; CDC5L; FOXF2; GATA1; GATA4; HSF1; MEF2A; POU1F1; RUNX1; SREBF1; XBP1.